chromatin silencing at telomere
Homo sapiens, miEAA, miRPathDB GO Biological process mature

microRNAs (1):
- hsa-miR-27a-3p
